Organism: Escherichia coli K-12 MG1655
Source: iModulonDB, dataset precise815
Method: independent component analysis of an RNA expression compendium
Expression variance explained: 0.76%

Member genes:
- ymgF (b4520): inner membrane protein that interacts with cell division proteins
- dadA (b1189): D-amino acid dehydrogenase [Amino acid transport and metabolism]
- dtpA (b1634): dipeptide/tripeptide:H(+) symporter DtpA [Intracellular trafficking, secretion, and vesicular transport]
- alaE (b2670): L-alanine exporter [Intracellular trafficking, secretion, and vesicular transport]

iModulon: SG_alaE iModulon
Category: Unknown
